hedgehog receptor activity
Xenopus laevis, Gene Ontology annotations

Combining with a member of the hedgehog protein family and transmitting the signal across the membrane to initiate a change in cell activity.

Identifier: GO:0008158
Synonyms: patched activity
Parent terms: is a transmembrane signaling receptor activity
Aspect: molecular function
Evidence codes: IDA direct assay; IEA electronic annotation; ISS sequence or structural similarity

Genes annotated directly (4):
- ptch1.L (patched 1 L homeolog): enables, IEA
- ptch1.S (patched 1 S homeolog): enables, IDA PMID:35231446; IEA
- ptch2.S (patched 2 S homeolog): enables, IEA; ISS
- ptch2.L (patched 2 L homeolog): enables, IEA; ISS
